Organism: Homo sapiens
Source: Harmonizome dataset Pathway Commons Protein-Protein Interactions
Set type: interacting protein
Association: protein-protein associations from low-throughput or high-throughput protein-protein interaction data
Measurement: association by data aggregation

Genes (18):
MAX LIG4 CXADR SLC25A5 TAF1 LSM1 NRF1 UBC SUCLA2 PTH2R CDC7 HNF1A GLS2 HNF4A PGM1 FOS HSD17B4 ACOX1

Set: GRHPR
glyoxylate reductase/hydroxypyruvate reductase. This gene encodes an enzyme with hydroxypyruvate reductase, glyoxylate reductase, and D-glycerate dehydrogenase enzymatic activities. The enzyme has widespread tissue expression and has a role in metabolism. Type II hyperoxaluria is caused by mutations in this gene. [provided by RefSeq, Jul 2008] (NCBI Entrez Gene Database, 9380)
Link: http://www.ncbi.nlm.nih.gov/gene/9380
